PAGE2 (Homo sapiens): relations recorded in curated interaction databases

PAGE2 interacts with ACD (IntAct/BioGRID) [PMID 21044950]; HSP90AB4P (BioGRID) [PMID 33961781]; MEOX2 (IntAct/BioGRID) [PMID 25416956]; PAGE5 (BioGRID) [PMID 33961781]; POT1 (IntAct/BioGRID) [PMID 21044950]; SHLD3 (IntAct) [PMID 29656893]; TERF1 (IntAct/BioGRID) [PMID 21044950]; TINF2 (IntAct/BioGRID) [PMID 21044950]; ZBTB8OS (BioGRID) [PMID 33961781].